Organism: Schizosaccharomyces pombe
Source: Gene Ontology annotations
Aspect: cellular component
Evidence codes: IC inferred by curator; IEA electronic annotation

Genes annotated directly (2):
- trm8 (tRNA (guanine-N7-)-methyltransferase catalytic subunit Trm8): part of, IC; IEA
- trm82 (tRNA (guanine-N7-)-methyltransferase subunit Trm82): part of, IC

GO term: tRNA (m7G46) methyltransferase complex
A protein complex involved in the catalysis of the formation of the modified nucleotide 7-methylguanine (at position 46 in certain tRNAs, such as tRNA(phe) and tRNA(met). In yeast, it is a heterotetramer of two subunits, Trm8 (catalytic) and Trm82 (WD repeat).
Identifier: GO:0106143
Synonyms: Trm8-Trm82 complex; tRNA (m7G46) methyltransferase; tRNA m7G methylation complex
Parent terms: is a tRNA methyltransferase complex
